Organism: Homo sapiens
Source: ChEA3 tissue library, lung
Content: genes co-expressed with the factor in samples of this tissue

Co-expressed genes (300):
RP11-32A1.2, RP11-38O23.7, ATP5MC1P8, MTND6P13, RP4-631H13.4, ATP5MKP1, RP11-533F5.2, RP11-63P12.2, CTD-2410N18.1, KRT25, RPL36AP10, RP11-638O6.1, RP11-383J24.2, AC104297.1, MTND4P13, CTXN3, AC069154.4, RPS26P56, KRT18P26, RP11-448G4.2, RPL12P32, MT1HL1, GLDCP1, RPSAP5, MRRFP1,
RP11-539G18.1, ZP1, AC011242.5, RP11-4M23.4, RPS2P35, RP11-386G11.11, BPIFC, RP11-40H20.5, RP11-956J14.2, RPL21P65, LRRC10, RP11-114F3.5, TMEM255A, AC093107.7, RP11-54C4.2, AC079834.1, RP11-563H6.1, RPS3P7, COX6B1P4, TSPYL6, RPS4XP4, TUBBP6, RPL23AP44, CPA2, ELOCP3,
PRAC1, CTAGE16P, RPL21P41, AOX2P, RPL21P107, RPL17P17, RPL32P31, ATP5F1AP7, RP11-367H5.8, RP11-555H23.1, GS1-44D20.1, RP11-687F6.4, RP11-195C7.2, PSMA2P1, AOX3P, AC073325.2, RP11-80I15.1, NACAP8, AC004980.10, RAP1AP, AC006014.7, GAPDHP45, AC010412.1, AC022405.1, TUBBP9,
NDUFB4P12, SAMD7, CLDND2, RP11-570G20.1, HNRNPA1P22, UBA52P7, RPSAP46, TARS2P1, RPS4XP7, RP11-365F18.1, ABCB11, AC012065.5, AC060834.2, RAP1BP1, GDI2P1, AC096664.1, TKTL1, CTD-2073O6.1, RPL15P20, ACAD11, HS3ST4, FTLP8, R3HDM2P2, RPL12P1, DUX4,
RP11-306I1.1, RPL34P34, RAC1P4, RPL23AP78, RP11-360O19.5, RPL18AP16, AC009977.1, RP11-91P24.1, RP11-235D19.2, FTLP15, RPS14P8, RP11-681N23.1, FTLP1, RPSAP54, TSSK1A, RP11-69M1.3, SLAMF8, C17orf67, GAPDHP39, XAGE5, FOXB2, CAGE1, CTD-2313J17.3, HNRNPA1P10, KTI12,
RPL21P116, AC007347.1, ZNF226, NAGPA, POU3F3, HSPA8P9, RPL5P1, RP11-214O14.1, RP1-95L4.3, IGLV3-12, CTD-2521M24.13, MROH7-TTC4, ZSCAN2, RP11-405L18.4, ZNF890P, ZFHX3, PRKAB2, AC008694.3, CTC-451P13.1, AC008155.1, PROP1, RP11-805L22.2, OR4G11P, RP11-290L1.6, LLNLF-136C3.1,
DUSP8P2, SLC25A6P1, OR52E3P, DPPA5, NF1P7, GPR45, RP1-142F18.2, REXO1L8P, GSTA10P, RP11-191L9.5, U40455.1, MED15P6, RBBP4P1, RPL29P14, VN1R87P, RPL34P6, NOVA2, CYP1D1P, TGM6, AC019178.3, DUSP8P1, PCDH8P1, TMEM252, ACTR3BP6, TNRC18P3,
C16orf96, AC007969.4, HSPD1P2, AL356289.1, RP5-837O21.2, THAP12P6, ZNF837, GAPDHP32, AP002381.2, RP11-417L14.1, WTAPP1, RPSAP63, RP11-54D18.2, HOMER1, IGHVII-44-3, PRAMEF33, NLRP4, RP11-266I3.1, DUX4L9, GARIN1B, PTMAP8, SLC22A7, RP11-43D4.2, CCDC179, RLIMP2,
RP11-1223D19.5, RP11-333A23.2, SPATA31D1, RS1, RP11-136I14.3, PLEKHG7, POU4F2, RPL21P110, RPL21P1, RP11-339A7.1, GAPDHP23, BNIP3P37, EEF1B2P7, RP11-731J8.1, EEF1B2P2, GAPDHP52, RP4-791K14.2, MEIOSIN, SH2D7, AC090602.2, RPL34P33, RP11-92K2.2, RP11-321C24.4, AC026369.1, SPDYE7P,
ATF4P4, RPSAP61, AC099535.4, NBPF5P, HAO2, RPSAP17, SAXO5, RP11-163E9.2, RPL23AP35, OR7E37P, TRAF6P1, CAVIN4, RP11-175B9.3, INGX, ENPP7, IRF5, RPL31P49, GABRA1, LHFPL3, RPS2P32, RP11-159K7.1, RPS11P7, NOXRED1, CLEC3A, UCP3,
RPL6P25, RP11-192C21.1, IL10, AC017079.4, GRID1, RPL21P7, RP11-112N19.2, RPL24P8, MRRF, NAA11, RPS3AP47, NYAP2, SP8, ANKRD20A9P, AK4P1, MYL6P2, PRODH2, PURG, KCNS2, SUCLG2P4, MOG, USP9YP4, GAPDHP31, GDF5-AS1, PPFIA4,
ATP5MGL, AC069542.1, EEF1A1P28, RPS3AP12, MTCO1P24, LA16C-17H1.3, HAUS3, MTND4P20, RPS3AP25, AC005480.1, DAPK2, ACTG1P15, RHOBTB1, RPL31P2, HSPB9, RP11-333E13.4, RPL5P30, TRDN, PHB1P9, APOC1P1, RPL30P11, RBBP8P1, SLC9A7P1, ACER1, RP11-9D8.1

Transcription factor: SKOR2 (SKI family transcriptional corepressor 2)
